Aurora Kinase Inhibitor II
Homo sapiens, DSigDB

Evidence: PubChem bioassay activity

Targets (1):
- SLK (STE20 like kinase)
